Organism: Danio rerio
Source: Gene Ontology annotations
Aspect: biological process
Evidence codes: IBA biological aspect of ancestor; IGI genetic interaction; IMP mutant phenotype; ISS sequence or structural similarity

Genes annotated directly (6):
- cpamd8 (C3 and PZP like alpha-2-macroglobulin domain containing 8): acts upstream of or within, IMP PMID:32274568
- loxl2a (lysyl oxidase like 2a): involved in, ISS; IBA
- loxl2b (lysyl oxidase like 2b): involved in, ISS; IBA
- ltbp1 (latent transforming growth factor beta binding protein 1): acts upstream of or within, IMP PMID:33991472
- lum (lumican): acts upstream of or within, IMP PMID:20551313
- spint1a (serine peptidase inhibitor, Kunitz type 1 a): acts upstream of or within, IGI with mmp9 PMID:26015541

Genes annotated directly: involved in, IBA (12):
scara3, col5a2a, loxl4, serpinh1b, col9a1b, col5a2b, p3h4, col5a3b, col11a1a, plod1a, loxl3b, loxl3a

GO term: collagen fibril organization
Any process that determines the size and arrangement of collagen fibrils within an extracellular matrix.
Identifier: GO:0030199
Synonyms: collagen fibril organisation; fibrillar collagen organization
Parent terms: is a extracellular matrix organization
